PMC8716587-Table 3.XLSX-si Vs NC mRNA Diffgene Up Down-Gene Name
Homo sapiens, Enrichr library Rummagene signatures

Study: PMC8716587
Set type: gene sets mined from supplementary tables of open-access papers
Resource: https://rummagene.com/

Labelled up (100):
ACSL1 ACSS3 ADAMTS5 ADAMTSL1 ANGPT1 ANO1 ANXA8 ANXA8L1 ASPN ATP2B2 BMPER CASQ2 CD82 CEMIP CNGB3 COL4A5 CPA5 CPT1A CRTAC1 CSPG4 ECE1 EFNA5 EMP3 ERO1A FABP4
FAT3 FEM1A FGF13 FGFR2 FMOD GABRB1 GALNT13 GAS7 GDPD5 GFPT2 GHITM GK2 GPAT3 GXYLT1 HAS2 IDH3A IGSF23 IL33 ITGA3 ITGA4 ITIH5 KITLG KLHL32 LCP1 LHFPL3
MAP3K9 MATN2 MBL2 MSRA MTUS2 NCAPG NELL2 NFE2L1 NOX1 NR3C2 NREP NSG1 OLR1 PDE7A PDE7B PDPN PLXNC1 PRKCB PTGIS RAPGEF5 RBM20 RCN3 RERG RET RGS22
RIMOC1 RORB SAMD12 SEL1L3 SEMA3E SLC26A7 SPTLC3 SYT11 TAF12 TGFBI TGM2 TIMP1 TIMP3 TM4SF20 TMEM26 TMEM87B TOGARAM1 TRIM63 TSPO TXK UNC5B VCAN VPS50 WWC2 ZC3H12D
